# Gm20530

Organism: Mus musculus
Source: miEAA, NPInter mature

microRNAs (10):
mmu-miR-1197-3p mmu-miR-146a-5p mmu-miR-146b-5p mmu-miR-200c-3p mmu-miR-217-5p mmu-miR-22-3p mmu-miR-325-3p mmu-miR-429-3p mmu-miR-682 mmu-miR-7220-3p
